negative regulation of ribosome biogenesis
Pseudomonas aeruginosa PAO1, Gene Ontology annotations

Any process that decreases the rate, frequency or extent of ribosome biogenesis. Ribosome biogenesis is the cellular process that results in the biosynthesis of constituent macromolecules, assembly, and arrangement of constituent parts of ribosome subunits.

Identifier: GO:0090071
Parent terms: is a negative regulation of cellular process; is a regulation of ribosome biogenesis
Regulates: negatively regulates ribosome biogenesis
Aspect: biological process
Evidence codes: IEA electronic annotation

Genes annotated directly (1):
- PA4005 (hypothetical protein): involved in, IEA
